GRK4 (G protein-coupled receptor kinase 4)
Homo sapiens, KEA3, NetworKIN library

Content: substrates predicted by NetworKIN

Predicted substrates (24):
- RHO (rhodopsin)
- CXCR2 (C-X-C motif chemokine receptor 2)
- ARRB2 (arrestin beta 2)
- DRD1 (dopamine receptor D1)
- RGS12 (regulator of G protein signaling 12)
- GNAQ (G protein subunit alpha q)
- IKBKG (inhibitor of nuclear factor kappa B kinase regulatory subunit gamma)
- ADRB1 (adrenoceptor beta 1)
- FSHR (follicle stimulating hormone receptor)
- CCR10 (C-C motif chemokine receptor 10)
- F2R (coagulation factor II thrombin receptor)
- GRM1 (glutamate metabotropic receptor 1)
- AGTR1 (angiotensin II receptor type 1)
- HPCA (hippocalcin)
- ADCY2 (adenylate cyclase 2)
- CCR5 (C-C motif chemokine receptor 5)
- CCR1 (C-C motif chemokine receptor 1)
- CCR7 (C-C motif chemokine receptor 7)
- ADRB2 (adrenoceptor beta 2)
- LYAR (Ly1 antibody reactive)
- ADD2 (adducin 2)
- ARRB1 (arrestin beta 1)
- CEBPZ (CCAAT enhancer binding protein zeta)
- BDKRB2 (bradykinin receptor B2)
